decreased vascular endothelial cell apoptosis
Mus musculus, Mouse Genome Informatics, Mammalian Phenotype annotations of single-gene genotypes

decrease in the timing or the number of vascular endothelial cells undergoing programmed cell death

Identifier: MP:0020322
Parent terms: is a abnormal vascular endothelial cell apoptosis

Genes whose perturbation gives this phenotype (1):
- Ecscr (endothelial cell surface expressed chemotaxis and apoptosis regulator): Ecscr<tm1Iked>/Ecscr<tm1Iked> PMID:21593423
